Organism: Homo sapiens
Source: Harmonizome dataset GeneRIF Biological Term Annotations
Set type: biological term
Association: gene-biological term associations from literature-supported statements describing functions of genes
Measurement: association by literature curation

Genes (11):
- PTGER1 (prostaglandin E receptor 1)
- HLA-DPB1 (major histocompatibility complex, class II, DP beta 1)
- APOBEC3C (apolipoprotein B mRNA editing enzyme catalytic subunit 3C)
- IGF2 (insulin like growth factor 2)
- ARID5B (AT-rich interaction domain 5B)
- C3 (complement C3)
- CR2 (complement C3d receptor 2)
- VEGFA (vascular endothelial growth factor A)
- NME1 (NME/NM23 nucleoside diphosphate kinase 1)
- APOL1 (apolipoprotein L1)
- LILRA6 (leukocyte immunoglobulin like receptor A6)

Gene set: disparities
